# utilization of iron source: absent (hemoglobin)

Organism: Candida albicans SC5314
Source: Candida Genome Database phenotype annotations

Genes whose perturbation gives this phenotype (12):
- VPS23 (ubiquitin-binding ESCRT-I subunit protein): null, homozygous diploid, classical genetics PMID:18466294
- SLA2 (Sla2p): null, homozygous diploid, classical genetics PMID:18466294
- RBT5 (Rbt5p): null, homozygous diploid, classical genetics PMID:18466294
- PGA10 (Pga10p): null, homozygous diploid, classical genetics PMID:18466294
- MYO5 (myosin 5): null, homozygous diploid, classical genetics PMID:18466294
- VPS41 (Vps41p): null, homozygous diploid, classical genetics PMID:18466294
- SNF7 (ESCRT-III subunit protein): null, homozygous diploid, classical genetics PMID:18466294
- VMA11 (H(+)-transporting V0 sector ATPase subunit c'): null, homozygous diploid, classical genetics PMID:18466294
- VPS28 (ESCRT-I subunit protein): null, homozygous diploid, classical genetics PMID:18466294
- VPS24 (ESCRT-III subunit protein): null, homozygous diploid, classical genetics PMID:18466294
- VPS2 (ESCRT-III subunit protein): null, homozygous diploid, classical genetics PMID:18466294
- VPS36 (ESCRT-II subunit protein): null, homozygous diploid, classical genetics PMID:18466294

Parent terms: is a utilization of iron source: absent
